regulation of mitochondrial membrane permeability
Homo sapiens, miEAA, miRPathDB GO Biological process mature

microRNAs (26):
hsa-miR-92a-3p hsa-miR-203a-3p hsa-miR-513c-3p hsa-miR-205-5p hsa-miR-223-3p hsa-miR-15a-5p hsa-miR-877-3p hsa-miR-21-5p hsa-miR-214-3p hsa-miR-29a-3p hsa-miR-125a-5p hsa-miR-106b-5p hsa-miR-30a-3p hsa-miR-30e-3p hsa-miR-34a-5p hsa-miR-125b-5p hsa-miR-33b-5p hsa-miR-29b-3p hsa-miR-3606-3p hsa-miR-106a-5p hsa-miR-181a-5p hsa-miR-193a-3p hsa-miR-148a-3p hsa-miR-27a-3p hsa-miR-30a-5p
hsa-miR-513a-3p
